GO term: structural constituent of chromatin
Species: Macaca mulatta
Database: Gene Ontology annotations
Description: The action of a molecule that contributes to the structural integrity of chromatin.
Identifier: GO:0030527
Parent terms: is a structural molecule activity
Aspect: molecular function
Evidence codes: IBA biological aspect of ancestor; IEA electronic annotation

Genes annotated directly (4):
- MACROH2A1 (macroH2A.1 histone): enables, IEA; IBA
- H2BC12 (H2B clustered histone 12): enables, IEA; IBA
- H2AZ2 (H2A.Z variant histone 2): enables, IEA; IBA
- LMNTD2 (lamin tail domain containing 2): enables, IBA

Genes annotated directly: enables, IBA; IEA (38):
A0A5F7ZRK6, CENPA, F6PS34, F7B436, F7C6W4, H2AB3, H2AC1, H2AC12, H2AC13, H2AC14, H2AC16, H2AC20, H2AC21, H2AC6, H2AC8, H2AJ, H2AX, H2BC1, H2BC10, H2BC11, H2BC14, H2BC15, H2BC17, H2BC18, H2BC26,
H2BC5, H2BC9, H2BK1, H2BW1, H2BW1C, H3-3B, H3-4, H3Y1, LOC115945174, LOC115945175, LOC115945177, LOC714001, MACROH2A2

Genes annotated directly: enables, IEA (17):
H1-1, H1-6, H1-8, H1-5, H2AC25, H1-2, H1-0, LOC710748, H2AC7, H1-3, H1-10, LOC693887, HIST2H3A, H1-4, LOC701962, LOC693939, H2AZ1
